Organism: Homo sapiens
Source: Human Phenotype Ontology gene annotations

Genes with this phenotype in their diseases (13):
- NTRK1 (neurotrophic receptor tyrosine kinase 1): Hereditary sensory and autonomic neuropathy type 5 (ORPHA:64752, frequent)
- DVL3 (dishevelled segment polarity protein 3): Autosomal dominant Robinow syndrome (ORPHA:3107, frequent)
- WDR26 (WD repeat domain 26): Intellectual disability-seizures-abnormal gait-facial dysmorphism syndrome (ORPHA:513456, frequent)
- NGF (nerve growth factor): Hereditary sensory and autonomic neuropathy type 5 (ORPHA:64752, frequent)
- MBTPS2 (membrane bound transcription factor peptidase, site 2): Mutilating palmoplantar keratoderma with periorificial keratotic plaques (ORPHA:659, occasional)
- DVL1 (dishevelled segment polarity protein 1): Autosomal dominant Robinow syndrome (ORPHA:3107, frequent)
- FZD2 (frizzled class receptor 2): Autosomal dominant Robinow syndrome (ORPHA:3107, frequent)
- PERP (p53 apoptosis effector related to PMP22): Mutilating palmoplantar keratoderma with periorificial keratotic plaques (ORPHA:659, occasional)
- WNT5A (Wnt family member 5A): Autosomal dominant Robinow syndrome (ORPHA:3107, frequent)
- SETBP1 (SET binding protein 1): Schinzel-Giedion syndrome (ORPHA:798, occasional)
- TCTN3 (tectonic family member 3): Orofaciodigital syndrome type 4 (ORPHA:2753, very frequent)
- ECM1 (extracellular matrix protein 1): Lipoid proteinosis (ORPHA:530, very frequent)
- TRPV3 (transient receptor potential cation channel subfamily V member 3): Mutilating palmoplantar keratoderma with periorificial keratotic plaques (ORPHA:659, occasional)

Further genes annotated to more specific terms (228):
ABCA5 ABCC9 ACD ADAMTS2 ADAMTS3 ADAMTSL2 AEBP1 AFF3 AGA AIMP2 ALMS1 ANKH ANO6 ANTXR2 AP3B1 ARID2 ASXL3 ATG7 ATP6V1B2 B4GALT7 BAZ1B BCOR BGN BLOC1S3 BLOC1S5
BUD23 C1R C1S CAT CCBE1 CD40LG CD96 CDKN1B CDKN2B CLIP2 CLPB CLTRN CNTNAP1 COL3A1 COPZ1 CTC1 CTSC CXCR2 CYBA CYBB CYBC1 DDR2 DHCR24 DHCR7 DKC1
DNAJC30 DNM1 DSP EIF4H ELANE ELMO2 ELN ELOVL4 EMC1 EXTL3 F10 F13A1 F13B F2 F5 F7 F8 FAM20A FAM20C FAT4 FBXO22 FBXO28 FCGR2C FERMT1 FGA
FGB FGF3 FGFR2 FGG FIG4 FIP1L1 FKBP6 FYB1 GALE GBA1 GCSH GFI1 GGCX GJB2 GJB6 GLB1 GNAQ GNPTAB GORAB GP1BA GP1BB GP9 GPC3 GTF2I GTF2IRD1
GTF2IRD2 GUSB HIVEP2 HPS1 HPS3 HYLS1 HYMAI IDUA IER3IP1 IFNG IL18BP INSR IRF2BP2 IRF9 ITGA2B ITGB2 ITGB3 JAK2 KCNH1 KCNJ6 KCNK4 KCNMA1 KCNN3 KIF23 KIF7
KRT6A LBR LEF1 LIMK1 LMAN1 LMNB1 LYST MAN2B1 MAP1B MBTPS1 MCFD2 MEN1 METTL27 MGAT2 MIA3 MMP14 MMP2 MYD88 MYSM1 NABP1 NCF1 NCF2 NCF4 NEU1 NFIX
NHP2 NKX6-2 NOP10 NOTCH2 NOTCH3 NPM1 NUMA1 NXN OCRL OSTM1 PARN PDGFRB PIGA PIGN PIGS PLAGL1 PLCG1 PLEKHM1 PLG PML PRF1 PRKAR1A PRMT7 RACGAP1 RALGAPA1
RARA REST RFC2 RIN2 RMRP ROR2 RTEL1 SAMD9 SATB2 SBDS SC5D SCARB2 SEC61A1 SERPINF2 SH3PXD2B SLC17A5 SLC29A3 SLC35C1 SLC37A4 SLC6A19 SMAD4 SOS1 SRP19 STAT3 STAT5B
STX1A TBC1D24 TBC1D2B TBCK TBL1XR1 TBL2 TCIRG1 TERC TERT TINF2 TMCO1 TMEM270 TRIM8 TSC1 TSC2 TWIST2 TYMS USB1 USP9X VAC14 VPS13B VPS37D WAS WRAP53 ZBTB16
ZEB2 ZNF862 ZNHIT3

Phenotype: Abnormal gingiva morphology
Any abnormality of the gingiva (also known as gums).
Identifier: HP:0000168
Synonyms: Abnormality of the gingiva; Abnormality of the gums; Gingival abnormality
Parent terms: is a Abnormal oral mucosa morphology
Child terms with annotated genes: Gingival fibromatosis (20); Gingival overgrowth (124); Gingival hyperkeratosis (1); Gingival bleeding (61); Gingivitis (37); Periodontitis (38); Gingival cleft (3); Gingival recession (7); Gingival fragility (3)
